Structure: rhombomere 3 floor plate
Species: Mus musculus
Database: Alliance of Genome Resources curated wild-type expression
Identifier: EMAPA:16298
Parent terms: is a rhombomere floor plate; part of rhombomere 3
Aspect: anatomical structure

Genes expressed here (1):
- Celsr1 (cadherin, EGF LAG seven-pass G-type receptor 1): (TS17, RNA in situ) PMID:36325991
